# GOMF_DNA_POLYMERASE_BINDING

Organism: Mus musculus
Source: MSigDB 2026.2.Mm, GO molecular function

DNA polymerase binding

Members (23):
- Hsp90ab1 (heat shock protein 90 alpha (cytosolic), class B member 1)
- Cdt1 (chromatin licensing and DNA replication factor 1)
- Nhej1 (non-homologous end joining factor 1)
- Smarca4 (SWI/SNF related, matrix associated, actin dependent regulator of chromatin, subfamily a, member 4)
- Pold2 (polymerase (DNA directed), delta 2, regulatory subunit)
- Cdk2ap1 (cyclin dependent kinase 2 associated protein 1)
- Nabp2 (nucleic acid binding protein 2)
- Hsp90aa1 (heat shock protein 90, alpha (cytosolic), class A member 1)
- Hnrnpa2b1 (heterogeneous nuclear ribonucleoprotein A2/B1)
- Acd (adrenocortical dysplasia)
- Rtel1 (regulator of telomere elongation helicase 1)
- Rad51 (RAD51 recombinase)
- Polg2 (polymerase (DNA directed), gamma 2, accessory subunit)
- Smg6 (SMG6 nonsense mediated mRNA decay factor)
- Hmgb1 (high mobility group box 1)
- Ncoa2 (nuclear receptor coactivator 2)
- Nat10 (N-acetyltransferase 10)
- Lonp1 (lon peptidase 1, mitochondrial)
- Fanci (Fanconi anemia, complementation group I)
- Fancd2 (Fanconi anemia, complementation group D2)
- Pcna (proliferating cell nuclear antigen)
- Ptges3 (prostaglandin E synthase 3)
- Paxx (non-homologous end joining factor)

Exact source: GO:0070182
